Compound: docetaxel
Species: Homo sapiens
Database: DSigDB
Evidence: text mining of abstracts

Genes named with it (139):
- ABCA1 (ATP binding cassette subfamily A member 1): PMID 23389923, 20028751, 24728492, 19926394, 24260253, 20209491
- ABCC10 (ATP binding cassette subfamily C member 10): PMID 21576088, 21551263, 24069321, 24481648, 21152861, 23087055
- ABCC2 (ATP binding cassette subfamily C member 2): PMID 21351274, 25054314, 23188068, 22271208, 21468756, 22870202
- ABCG2 (ATP binding cassette subfamily G member 2 (JR blood group)): PMID 22387005, 23422148, 23422148, 24915813, 24915813, 24481648
- ADAMTS13 (ADAM metallopeptidase with thrombospondin type 1 motif 13): PMID 20122160, 20085867, 21224702, 21513571, 21481963, 23216340
- AK5 (adenylate kinase 5): PMID 23016517, 22489691, 20564143, 20461379, 24953566
- AKR1B1 (aldo-keto reductase family 1 member B): PMID 20464780, 20457137, 24639562, 24616470, 24779589, 21680543
- ALB (albumin): PMID 23174392, 22446815, 23866721, 24394027, 23249269, 24071503
- ALK (ALK receptor tyrosine kinase): PMID 23176618, 24427836, 24063423, 23714542, 22703830, 24327273
- ATP2C1 (ATPase secretory pathway Ca2+ transporting 1): PMID 19900214, 23255418, 22120675, 22139708, 23035364, 22460125
- ATP8A2 (ATPase phospholipid transporting 8A2): PMID 20507318, 23364915, 21176082, 23815156, 24069321, 24405548
- AURKA (aurora kinase A): PMID 19912186, 20053775, 20354118, 23634246, 23634246, 22972611
- AURKB (aurora kinase B): PMID 20053775, 20053775, 20354118, 23990115, 21102260, 22188813
- AURKC (aurora kinase C): PMID 22120675, 22535157, 24525428, 23375951, 24756365
- BBS9 (Bardet-Biedl syndrome 9): PMID 23764658, 22933511, 23567294, 20719581, 23932961, 23542607
- BCL2 (BCL2 apoptosis regulator): PMID 23375952, 24568489, 22158856, 23991130, 22975379, 21371438
- BCL2L1 (BCL2 like 1): PMID 21768359, 22490358, 22115752, 22672263, 21187456, 23562878
- BRCA1 (BRCA1 DNA repair associated): PMID 22396490, 24231711, 21756279, 21157449, 20205718, 21862729
- CASP3 (caspase 3): PMID 20057500, 22154933, 20375535, 23606687, 23892568, 24730241
- CASP8 (caspase 8): PMID 22572929, 23257437, 23019417, 20878528, 22429575, 22974127
- CASP9 (caspase 9): PMID 20193259, 20056115, 22326807, 23482764, 21773733, 24632829
- CBX8 (chromobox 8): PMID 20633647, 20617516, 24940058, 22938409, 22753751, 24367699
- CCNB1 (cyclin B1): PMID 22374334, 20513026, 20483353, 24183729, 20576619, 24058878
- CD34 (CD34 molecule): PMID 24105048, 20388201, 22358390, 21122408, 20966612
- CD44 (CD44 molecule (IN blood group)): PMID 21364036, 23041621, 21376257, 21149267, 22879872, 22847125
- CDCA7L (cell division cycle associated 7 like): PMID 23690416, 24595080, 24647522, 24215511, 20868593, 23359225
- CDH2 (cadherin 2): PMID 23041061, 21612574, 24317363, 20651371, 23806972, 24915813
- CDKN2A (cyclin dependent kinase inhibitor 2A): PMID 24510315, 24317363, 22074005, 21079141, 24953566, 22753594
- CDT1 (chromatin licensing and DNA replication factor 1): PMID 22426195, 22426195, 21351274, 24853766, 24250198, 23616082
- CEACAM3 (CEA cell adhesion molecule 3): PMID 24047784, 23892848, 23633635, 21498996, 24901143, 23364915
- CNTN2 (contactin 2): PMID 21146858, 24120464, 22104577, 24495703, 22287756, 20404974
- COG3 (component of oligomeric golgi complex 3): PMID 24567366, 23587417, 23412099, 22011788, 22972589
- COX8C (cytochrome c oxidase subunit 8C): PMID 23249627, 21067592, 20868593, 20966612, 22902858
- CREM (cAMP responsive element modulator): PMID 21886506, 21598242, 20038515, 21711065, 20206789
- CSF2 (colony stimulating factor 2): PMID 23210004, 22918924, 19552732, 22270932, 22343254, 21144560
- CSF3 (colony stimulating factor 3): PMID 24088763, 20407240, 21450019, 22734012, 21565521, 21550007
- CYGB (cytoglobin): PMID 20663044, 20573082, 24068654, 22201019, 20556613, 21239012
- CYLD (CYLD lysine 63 deubiquitinase): PMID 23103984, 23600653, 21377724, 23620990, 22515091, 23882865
- CYP17A1 (cytochrome P450 family 17 subfamily A member 1): PMID 23898269, 20399458, 22430753, 24799061, 22222232, 22451619
- CYP2C8 (cytochrome P450 family 2 subfamily C member 8): PMID 22426195, 23756759, 21223639, 22426923, 21437702, 22271208
- CYREN (cell cycle regulator of NHEJ): PMID 20472435, 22217916, 21726899, 22888241, 21098923, 20414027
- DDR2 (discoidin domain receptor tyrosine kinase 2): PMID 20147743, 20467883, 20467883, 21455800, 23209748, 21751967
- DPYS (dihydropyrimidinase): PMID 21833589, 21833589, 23064955, 23064955, 22766915, 23079156
- EDN1 (endothelin 1): PMID 20399640, 20399640, 20497097, 20497097, 21674241
- EGF (epidermal growth factor): PMID 21853345, 23684359, 22111744, 22112931, 23197882, 21999132
- EGFR (epidermal growth factor receptor): PMID 20531966, 20106600, 20426712, 23332349, 22338650, 23883922
- ELF3 (E74 like ETS transcription factor 3): PMID 23469265, 24568489, 21389848, 21236485, 22740207, 21392382
- EPHB2 (EPH receptor B2): PMID 20491617, 23414467, 21185827, 22683778, 22343622, 20015197
- ERBB2 (erb-b2 receptor tyrosine kinase 2): PMID 24618153, 20647719, 23725148, 23530718, 22953713, 24692675
- ERBB3 (erb-b2 receptor tyrosine kinase 3): PMID 24715843, 21947696, 23942091, 24282274, 22952755
- ERCC1 (ERCC excision repair 1, endonuclease non-catalytic subunit): PMID 23147544, 21726821, 23690416, 20705357, 20868593, 24324104
- EREG (epiregulin): PMID 24095220, 22689852, 23400797, 24743285, 21559013, 22332014
- ESR1 (estrogen receptor 1): PMID 20421265, 22293253, 21717200, 22018777, 20549829, 23267965
- ETFB (electron transfer flavoprotein subunit beta): PMID 19839927, 23364915, 21931707, 24639126, 21075513, 20576719
- FAM3B (FAM3 metabolism regulating signaling molecule B): PMID 21523499, 21115892, 24352574, 21826527, 24411639
- FLT1 (fms related receptor tyrosine kinase 1): PMID 23465835, 24222108, 22028493, 20570559, 23943203, 21537838
- FOXO1 (forkhead box O1): PMID 24023558, 23615915, 23615915, 24239883, 23847086
- GCK (glucokinase): PMID 20460477, 20171591, 20481655, 22096653, 22343736, 21715086
- GDF15 (growth differentiation factor 15): PMID 24969394, 24669014, 23449353, 23449353, 22384099, 22384099
- GNRH1 (gonadotropin releasing hormone 1): PMID 23878059, 20846737, 22649741, 22666205, 24965392
- HBA1 (hemoglobin subunit alpha 1): PMID 22283637, 20388201, 20623636, 22420943, 21931707, 21290245
- HBB (hemoglobin subunit beta): PMID 21924621, 22054387, 22412140, 23526149, 22791141, 20085867
- HIF1A (hypoxia inducible factor 1 subunit alpha): PMID 24342723, 24812057, 21176881, 24561231, 21917920, 24052043
- HLP (hyperkeratosis lenticularis perstans): PMID 21796656, 23701184, 23701184, 21533940, 20573082, 24068654
- HNF4A (hepatocyte nuclear factor 4 alpha): PMID 20068567, 21281469, 24149323, 24193570, 24193570
- HPD (4-hydroxyphenylpyruvate dioxygenase): PMID 23878059, 23742877, 22965962, 23440602, 20074368, 21139802
- HRAS (HRas proto-oncogene, GTPase): PMID 21273183, 23857398, 20038723, 20878103, 21796416, 21074889
- HSPA4 (heat shock protein family A (Hsp70) member 4): PMID 23334935, 21695460, 24405548, 24718854, 24337851
- IGFBP1 (insulin like growth factor binding protein 1): PMID 21606419, 21177763, 23371521, 23371521, 21403837, 21487405
- IGHD1-7 (immunoglobulin heavy diversity 1-7): PMID 23382472, 21506905, 23247898, 22003071, 23196784, 23477731
- IGLL1 (immunoglobulin lambda like polypeptide 1): PMID 21663857, 21849041, 19854722, 22843906, 24867539
- IGLL3P (immunoglobulin lambda like polypeptide 3, pseudogene): PMID 23943894, 21499895, 22782331, 20069422, 20651615, 21378204
- IL3 (interleukin 3): PMID 20722073, 21655158, 23671559, 19597729, 23322524, 23682481
- IL6 (interleukin 6): PMID 20414027, 23038213, 24969394, 21531822, 21214673, 21214673
- KDR (kinase insert domain receptor): PMID 21923159, 24605771, 23422754, 21723596, 21481963, 24900865
- KIT (KIT proto-oncogene, receptor tyrosine kinase): PMID 23749896, 20467883, 21323568, 21529900, 23368632, 23923072
- KRT5 (keratin 5): PMID 21080107, 20593180, 21920731, 20665103, 20665103, 23708665
- KRT6B (keratin 6B): PMID 23123371, 20200582, 23747051, 21324184, 20878124, 22257523
- LDHA (lactate dehydrogenase A): PMID 20818862, 22168815, 22874505, 23299278, 23313031, 24503352
- MAPK3 (mitogen-activated protein kinase 3): PMID 21392382, 21995500, 24669014, 24316750, 23788635, 21798065
- MCL1 (MCL1 apoptosis regulator, BCL2 family member): PMID 21914853, 21220478, 21768359, 20015197, 22490358, 23396481
- MMP1 (matrix metallopeptidase 1): PMID 23951052, 19543729, 24727000, 20392592, 20392592
- MMP2 (matrix metallopeptidase 2): PMID 20657175, 20681443, 24983928, 24983928, 22082235, 22082235
- MMP9 (matrix metallopeptidase 9): PMID 22308113, 20657175, 24576804, 24486215, 23867803, 21323568
- MPP2 (MAGUK p55 scaffold protein 2): PMID 24004449, 21154750, 21154750, 24628949, 24628949, 23054116
- MTOR (mechanistic target of rapamycin kinase): PMID 23407561, 24511239, 20882138, 24763050, 22006179, 20564143
- MUC16 (mucin 16, cell surface associated): PMID 23474348, 24511239, 24901143, 21437702, 22200722, 21931707
- MYC (MYC proto-oncogene, bHLH transcription factor): PMID 23788635, 22361733, 22674438, 21396984, 20576619, 24727000
- NFKB1 (nuclear factor kappa B subunit 1): PMID 20204271, 19850643, 20126979, 20298150, 19926394, 20056115
- NFKB2 (nuclear factor kappa B subunit 2): PMID 22384099, 24642040, 21789713, 21396984, 25068924, 23700916
- NFKBIL1 (NFKB inhibitor like 1): PMID 25054314, 23188068, 24398510, 22711709, 22711709, 21995462
- NLRP1 (NLR family pyrin domain containing 1): PMID 22297839, 22847125, 21947696, 23267980, 19409727
- NR4A1 (nuclear receptor subfamily 4 group A member 1): PMID 22270929, 20732932, 23450278, 22610153, 22153890, 24812057
- NSG1 (neuronal vesicle trafficking associated 1): PMID 23980684, 21633670, 22294184, 21626300, 21152861, 24839986
- OPTN (optineurin): PMID 20657175, 23038213, 20682653, 24695093, 23060588, 23060588
- OXSM (3-oxoacyl-ACP synthase, mitochondrial): PMID 20681443, 24715580, 22040497, 20308663, 21844499, 23216701
- PARP2 (poly(ADP-ribose) polymerase 2): PMID 21687939, 24756365, 24239883, 24095958, 24996221, 21273177
- PCNA (proliferating cell nuclear antigen): PMID 23334935, 22799343, 23440602, 22294184, 22326807, 20522955
- PDGFRB (platelet derived growth factor receptor beta): PMID 21395123, 23645743, 22213159, 24183729, 21439816, 20959830
- PGP (phosphoglycolate phosphatase): PMID 21227707, 23616082, 21226944, 23404406, 24730241, 20416158
- PGR (progesterone receptor): PMID 21719750, 23740447, 22018777, 20549829, 23267965, 22843900
- PIK3CD (phosphatidylinositol-4,5-bisphosphate 3-kinase catalytic subunit delta): PMID 23612454, 22294718, 22487539, 21135276, 24926548, 23412099
- PLXNA3 (plexin A3): PMID 20483588, 21358207, 22907974, 22085375, 21036486, 22127346
- PPARG (peroxisome proliferator activated receptor gamma): PMID 20088745, 20001867, 23422754, 21746804, 20830712, 22776561
- PPIG (peptidylprolyl isomerase G): PMID 22564337, 24338986, 24329500, 24276076, 21311328, 21553654
- PR@: PMID 20154482, 21365623, 20453692, 23464486, 24047790, 19850643
- PTEN (phosphatase and tensin homolog): PMID 21138868, 20882138, 23055722, 24088382, 23994196, 23634246
- REG3A (regenerating family member 3 alpha): PMID 21471425, 20179598, 22918924, 20736943, 24402184, 23192379
- RNASEH2A (ribonuclease H2 subunit A): PMID 23076185, 23076185, 24260253, 23129185, 23129185, 19856312
- RPN2 (ribophorin II): PMID 19740565, 20530449, 20154482, 22705695, 23355040, 20841942
- SCARNA5 (small Cajal body-specific RNA 5): PMID 22370788, 24530693, 20232310, 24462899, 24120853, 21616528
- SERPINA1 (serpin family A member 1): PMID 22441341, 23774147, 23053273, 22052985, 23397475
- SERPINB3 (serpin family B member 3): PMID 22998482, 22067408, 23749896, 21695460, 24658628
- SLC22A3 (solute carrier family 22 member 3): PMID 24025409, 21376257, 23600803, 23806972, 21720762, 23609451
- SLC25A16 (solute carrier family 25 member 16): PMID 22079003, 24370840, 24530693, 23227554, 22130564, 21744174
- SLC25A20 (solute carrier family 25 member 20): PMID 20818067, 24193570, 24193570, 24193570, 23532932
- SLC52A2 (solute carrier family 52 member 2): PMID 24269481, 23973993, 24193570, 20041327, 23532932, 23532932
- SMUG1 (single-strand-selective monofunctional uracil-DNA glycosylase 1): PMID 21677493, 22311581, 22202394, 21224580, 22011459, 21702914
- STAT3 (signal transducer and activator of transcription 3): PMID 22723956, 22879872, 20483353, 20702612, 24095958, 24095958
- TACR2 (tachykinin receptor 2): PMID 20651371, 22359577, 20830712, 23788635, 22952424, 19727732
- TAOK1 (TAO kinase 1): PMID 23038213, 20126979, 22384099, 23138939, 24741455, 20618955
- TENM1 (teneurin transmembrane protein 1): PMID 24505539, 21465170, 21067592, 23039971, 23991649, 24867539
- TFE3 (transcription factor binding to IGHM enhancer 3): PMID 22904682, 23460714, 20130877, 23198568, 23892137
- THBS1 (thrombospondin 1): PMID 21157449, 22025320, 22025320, 21290245, 21290245, 21674241
- TIMM8A (translocase of inner mitochondrial membrane 8A): PMID 22524834, 21515482, 22387542, 24741455, 23992541, 21297922
- TNF (tumor necrosis factor): PMID 19665818, 23647576, 22225778, 22225778, 22738066, 22974127
- TNFRSF10B (TNF receptor superfamily member 10b): PMID 21211830, 21159614, 20878528, 25033286, 25033286, 22540374
- TNFSF10 (TNF superfamily member 10): PMID 21687939, 21537838, 21159614, 22738066, 20878528, 25068924
- TP53 (tumor protein p53): PMID 22551440, 22551440, 24618153, 24526178, 21481270, 22425996
- TPM3 (tropomyosin 3): PMID 24755958, 20697775, 20043166, 21892109, 20461379, 24387695
- TRAPPC9 (trafficking protein particle complex subunit 9): PMID 22079718, 24439411, 19876698, 24393268, 19711342, 20722073
- TRPM2 (transient receptor potential cation channel subfamily M member 2): PMID 20145158, 20568904, 23740447, 20733135, 23943203, 24969394
- TSC1 (TSC complex subunit 1): PMID 20464780, 21779478, 23055722, 23892093, 22674438, 23129185
- TUBB4A (tubulin beta 4A class IVa): PMID 21176881, 23806972, 23806972, 22358390, 24053422, 24078162
- TUBB4B (tubulin beta 4B class IVb): PMID 20659685, 19947927, 19947927, 22009819, 20576719
- TUBE1 (tubulin epsilon 1): PMID 23532250, 23616082, 24481420, 23791719, 19947927, 23881549
- TYMS (thymidylate synthetase): PMID 22766915, 21415776, 24324104, 21742432, 22444164, 21351099
- VEGFA (vascular endothelial growth factor A): PMID 22849580, 21923159, 24061601, 23958790, 21872996, 23225458
- VIM (vimentin): PMID 24317363, 24915813, 24659820, 21177063, 24839986, 23046102
